Organism: Homo sapiens
Source: miEAA, miRPathDB GO Molecular function mature

microRNAs (1):
- hsa-miR-615-3p

microRNA set: L-malate dehydrogenase activity
